chromosomal 5-methylcytosine DNA demethylation pathway
Rattus norvegicus, Gene Ontology annotations

A process that chemically modifies 5-methylcytosine (5meC) to make it a substrate for the base excision repair pathway, which then restores the unmodified cytosine.

Identifier: GO:0141166
Parent terms: is a DNA metabolic process
Child terms with annotated genes: chromosomal 5-methylcytosine DNA demethylation, oxidation pathway (1)
Aspect: biological process
Evidence codes: IEA electronic annotation

Genes annotated directly (3):
- Tet1 (tet methylcytosine dioxygenase 1): involved in, IEA
- Tet3 (tet methylcytosine dioxygenase 3): involved in, IEA
- Tet2 (tet methylcytosine dioxygenase 2): involved in, IEA
